GO term: miRNA-mediated gene silencing by mRNA destabilization
Species: Gallus gallus
Database: Gene Ontology annotations
Description: An RNA interference pathway in which microRNAs (miRNAs) direct the cleavage of target mRNAs. Once incorporated into a RNA-induced silencing complex (RISC), a miRNA base pairing with near-perfect complementarity to the target mRNA will typically direct targeted endonucleolytic cleavage of the mRNA. Many plant miRNAs downregulate gene expression through this mechanism.
Identifier: GO:0035279
Synonyms: gene silencing by miRNA, mRNA cleavage; miRNA-mediated gene silencing, mRNA cleavage; mRNA cleavage involved in gene silencing by microRNA; mRNA cleavage involved in gene silencing by miRNA; mRNA destabilization-mediated gene silencing by miRNA
Parent terms: is a miRNA-mediated post-transcriptional gene silencing; is a mRNA destabilization
Aspect: biological process
Evidence codes: IEA electronic annotation; ISS sequence or structural similarity

Genes annotated directly (5):
- MOV10 (Mov10 RISC complex RNA helicase): involved in, IEA; ISS
- CNOT7 (CCR4-NOT transcription complex subunit 7): involved in, ISS; IEA
- AGO3 (argonaute 3, RISC catalytic component): involved in, IEA
- AGO2 (argonaute 2, RISC catalytic component): involved in, IEA
- CNOT8 (CCR4-NOT transcription complex subunit 8): involved in, IEA
